Set: Glutaric Aciduria
Species: Homo sapiens
Database: Harmonizome dataset DisGeNET Gene-Phenotype Associations
Description: An increased concentration of glutaric acid in the urine. (Human Phenotype Ontology, HP_0003150)
Link: https://www.disgenet.org/browser/0/1/0/C1856401
Set type: phenotype
Association: gene-phenotype associations curated from genetic association studies
Measurement: genetic association by data aggregation from genome-wide association and other genetic association studies

Genes (8):
ETFDH, D2HGDH, SUGCT, ETFB, GCDH, ETFA, DNAJC19, HMGCL
